GO term: L-glutamine secretion
Species: Rattus norvegicus
Database: Gene Ontology annotations
Description: The controlled release of glutamine by a cell.
Identifier: GO:0010585
Synonyms: glutamine secretion
Parent terms: is a L-glutamine transport; is a secretion by cell
Aspect: biological process
Evidence codes: IDA direct assay; IEA electronic annotation; ISO sequence orthology

Genes annotated directly (2):
- Slc38a3 (solute carrier family 38, member 3): involved in, IDA PMID:11850497; IDA PMID:17909850; IDA PMID:28272791; IDA PMID:29561757; 2 more
- Slc1a5 (solute carrier family 1 member 5): involved in, IDA PMID:10537079
